regulation of angiogenesis
Sus scrofa, Gene Ontology annotations

Any process that modulates the frequency, rate or extent of angiogenesis.

Identifier: GO:0045765
Parent terms: is a regulation of anatomical structure morphogenesis; is a regulation of vasculature development
Regulates: regulates angiogenesis
Child terms with annotated genes: negative regulation of angiogenesis (62); positive regulation of angiogenesis (87); regulation of vascular wound healing (5); regulation of sprouting angiogenesis (23); regulation of blood vessel branching (6)
Aspect: biological process
Evidence codes: IBA biological aspect of ancestor; IEA electronic annotation; ISS sequence or structural similarity

Genes annotated directly (4):
- LEP (leptin): involved in, ISS; IEA
- RNH1 (ribonuclease/angiogenin inhibitor 1): involved in, IEA; IBA
- VASH1 (vasohibin 1): involved in, IEA; IBA
- VASH2 (vasohibin 2): involved in, IEA; IBA

Genes annotated directly: involved in, IEA (16):
- TSPAN12 (tetraspanin 12)
- PIK3CG (phosphatidylinositol-4,5-bisphosphate 3-kinase catalytic subunit gamma)
- RECK (reversion inducing cysteine rich protein with kazal motifs)
- ADGRA2 (adhesion G protein-coupled receptor A2)
- TNFRSF12A (TNF receptor superfamily member 12A)
- TEK (TEK receptor tyrosine kinase)
- NF1 (neurofibromin 1)
- EPHA2 (EPH receptor A2)
- EGLN1 (egl-9 family hypoxia inducible factor 1)
- PLXND1 (plexin D1)
- ITGA5 (integrin subunit alpha 5)
- EMP2 (epithelial membrane protein 2)
- WARS1 (tryptophanyl-tRNA synthetase 1)
- ETS1 (ETS proto-oncogene 1, transcription factor)
- OR10J5
- RAPGEF3 (Rap guanine nucleotide exchange factor 3)

Further genes annotated to more specific terms (141):
- GREM1 (gremlin 1, DAN family BMP antagonist)
- AGGF1 (angiogenic factor with G-patch and FHA domains 1)
- VEGFA (vascular endothelial growth factor A)
- SPRED1 (sprouty related EVH1 domain containing 1)
- CD34 (CD34 molecule)
- CTNND1 (catenin delta 1)
- SP1 (Sp1 transcription factor)
- CREB3L1 (cAMP responsive element binding protein 3 like 1)
- NODAL (nodal growth differentiation factor)
- SERPINF1 (serpin family F member 1)
- PML (PML nuclear body scaffold)
- RGCC (regulator of cell cycle)
- ISM1 (isthmin 1)
- ADGRB2 (adhesion G protein-coupled receptor B2)
- SFRP2 (secreted frizzled related protein 2)
- PTK2B (protein tyrosine kinase 2 beta)
- MDK (midkine)
- ABL1 (ABL proto-oncogene 1, non-receptor tyrosine kinase)
- FYN (FYN proto-oncogene, Src family tyrosine kinase)
- CLIC3 (chloride intracellular channel 3)
- SEMA4A (semaphorin 4A)
- TNF (tumor necrosis factor)
- BRCA1 (BRCA1 DNA repair associated)
- HIPK2 (homeodomain interacting protein kinase 2)
- FOXO4 (forkhead box O4)
- KDR (kinase insert domain receptor)
- SIRT6 (sirtuin 6)
- COL4A2 (collagen type IV alpha 2 chain)
- PTGIS (prostaglandin I2 synthase)
- APOH (apolipoprotein H)
- XBP1 (X-box binding protein 1)
- RRAS (RAS related)
- PDE3B (phosphodiesterase 3B)
- JMJD8 (jumonji domain containing 8)
- STAB1 (stabilin 1)
- PRKD2 (protein kinase D2)
- HRG (histidine rich glycoprotein)
- PTPRM (protein tyrosine phosphatase receptor type M)
- GATA4 (GATA binding protein 4)
- EPHA1 (EPH receptor A1)
- C3 (complement C3)
- FOXC1 (forkhead box C1)
- ECSCR (endothelial cell surface expressed chemotaxis and apoptosis regulator)
- TSPAN18 (tetraspanin 18)
- AQP1 (aquaporin 1)
- PIK3CB (phosphatidylinositol-4,5-bisphosphate 3-kinase catalytic subunit beta)
- PPP1R16B (protein phosphatase 1 regulatory subunit 16B)
- VEGFC (vascular endothelial growth factor C)
- FGF1 (fibroblast growth factor 1)
- MTDH (metadherin)
- E2F2 (E2F transcription factor 2)
- HK2 (hexokinase 2)
- JUP (junction plakoglobin)
- ATP2B4 (ATPase plasma membrane Ca2+ transporting 4)
- FUT1 (fucosyltransferase 1 (H blood group))
- ISL1 (ISL LIM homeobox 1)
- ATF2 (activating transcription factor 2)
- HMOX1 (heme oxygenase 1)
- ITGB1 (integrin subunit beta 1)
- CYP1B1 (cytochrome P450 family 1 subfamily B member 1)
- IL10 (interleukin 10)
- EFNA3 (ephrin A3)
- KRIT1 (KRIT1 ankyrin repeat containing)
- PAK4 (p21 (RAC1) activated kinase 4)
- NAXE (NAD(P)HX epimerase)
- THBS1 (thrombospondin 1)
- FGF18 (fibroblast growth factor 18)
- ADM (adrenomedullin)
- PKM (pyruvate kinase M1/2)
- F3 (coagulation factor III, tissue factor)
- PLCG1 (phospholipase C gamma 1)
- TMIGD2 (transmembrane and immunoglobulin domain containing 2)
- CXCL8 (C-X-C motif chemokine ligand 8)
- NINJ1 (ninjurin 1)
- CCL11 (chemokine (C-C motif) ligand 11)
- HSPB1 (heat shock protein family B (small) member 1)
- HOXA5 (homeobox A5)
- SEMA6A (semaphorin 6A)
- PGK1 (phosphoglycerate kinase 1)
- ALOX5 (arachidonate 5-lipoxygenase)
- JAK1 (Janus kinase 1)
- RHOJ (ras homolog family member J)
- ANGPTL3 (angiopoietin like 3)
- TLR3 (toll like receptor 3)
- SULF1 (sulfatase 1)
- HYAL1 (hyaluronidase 1)
- FLT1 (fms related receptor tyrosine kinase 1)
- LOC100520680 (platelet factor 4)
- APLNR (apelin receptor)
- GLUL (glutamate-ammonia ligase)
- MECP2 (methyl-CpG binding protein 2)
- SPHK1 (sphingosine kinase 1)
- CHI3L1 (chitinase 3 like 1)
- GATA6 (GATA binding protein 6)
- PRKCA (protein kinase C alpha)
- EPN1 (epsin 1)
- CCR2 (C-C motif chemokine receptor 2)
- WNK1 (WNK lysine deficient protein kinase 1)
- GDF2 (growth differentiation factor 2)
- DAB2IP (DAB2 interacting protein)
- STAT1 (signal transducer and activator of transcription 1)
- TNMD (tenomodulin)
- TNN (tenascin N)
- SPRY2 (sprouty RTK signaling antagonist 2)
- IL1A (interleukin 1 alpha)
- C5 (complement C5)
- THBS2 (thrombospondin 2)
- GAB1 (GRB2 associated binding protein 1)
- HIF1A (hypoxia inducible factor 1 subunit alpha)
- CD40 (CD40 molecule)
- C5AR1 (complement C5a receptor 1)
- IL17F (interleukin 17F)
- TGM2 (transglutaminase 2)
- ADGRB1 (adhesion G protein-coupled receptor B1)
- FOXC2 (forkhead box C2)
- SARS1 (seryl-tRNA synthetase 1)
- SEMA3E (semaphorin 3E)
- EMILIN2 (elastin microfibril interfacer 2)
- ZNF304 (zinc finger protein 304)
- HSPB6 (heat shock protein family B (small) member 6)
- FASLG (Fas ligand)
- MIR92A-1 (microRNA mir-92a-1)
- FOXJ2 (forkhead box J2)
- AKT3 (AKT serine/threonine kinase 3)
- EMC10 (ER membrane protein complex subunit 10)
- SPARC (secreted protein acidic and cysteine rich)
- CTNNB1 (catenin beta 1)
- NRP1 (neuropilin 1)
- ANGPT4 (angiopoietin 4)
- ADGRB3 (adhesion G protein-coupled receptor B3)
- PTPN6 (protein tyrosine phosphatase non-receptor type 6)
- RELA (RELA proto-oncogene, NF-kB subunit)
- WNT5A (Wnt family member 5A)
- SERPINE1 (serpin family E member 1)
- DLL1 (delta like canonical Notch ligand 1)
- C3AR1 (complement C3a receptor 1)
- MINAR1 (membrane integral NOTCH2 associated receptor 1)
- COL4A3 (collagen type IV alpha 3 chain)
- TIE1 (tyrosine kinase with immunoglobulin like and EGF like domains 1)
- CNMD (chondromodulin)
- EMILIN1 (elastin microfibril interfacer 1)
